Gene set: HP_SUBUNGUAL_HYPERKERATOSIS
Species: Homo sapiens
Database: MSigDB 2026.2.Hs, Human Phenotype Ontology
Description: Subungual hyperkeratosis. A thickening of the stratum corneum in the region beneath the nails. [https://orcid.org/0000-0002-0736-9199]
Exact source: HP:0008392

Members (8):
- CARD14 (caspase recruitment domain family member 14)
- JUP (junction plakoglobin)
- KDF1 (keratinocyte differentiation factor 1)
- KRT14 (keratin 14)
- KRT17 (keratin 17)
- KRT6B (keratin 6B)
- MBTPS2 (membrane bound transcription factor peptidase, site 2)
- TRPV3 (transient receptor potential cation channel subfamily V member 3)
